Relations of Homo sapiens CFAP58 in curated interaction databases, through Pathway Commons

CFAP58 interacts with APP (BioGRID) [PMID 21244100, 21832049]; BACH2 (IntAct/BioGRID) [PMID 32296183]; CAND1 (BioGRID) [PMID 21145461]; COPS5 (BioGRID) [PMID 21145461]; FBXL17 (BioGRID) [PMID 31560077]; H1-5 (IntAct/BioGRID) [PMID 30021884]; KRT27 (IntAct/BioGRID) [PMID 32296183]; MCC (IntAct/BioGRID) [PMID 32296183]; NAV2 (IntAct/BioGRID) [PMID 25416956]; POT1 (BioGRID) [PMID 20811636]; PRKN (BioGRID) [PMID 35509820]; RIPPLY1 (IntAct/BioGRID) [PMID 32296183]; TERF1 (BioGRID) [PMID 20811636]; TRAF3IP1 (IntAct) [PMID 31413325]; XRN2 (BioGRID) [PMID 26344197].